Damage-associated transient progenitor cell, Undefined
Homo sapiens, CellMarker 2.0

Papers: A molecular single-cell lung atlas of lethal COVID-19. Nature 2021 (PMID 33915568)
Tissue: Undefined
Condition: normal

Marker genes (3):
- CLDN4 (claudin 4): experiment (PMID 33915568)
- CDKN1A (cyclin dependent kinase inhibitor 1A): experiment (PMID 33915568)
- KRT8 (keratin 8): experiment (PMID 33915568)
